Gene set: 19965622-TableS1b
Species: Homo sapiens
Database: Harmonizome dataset GeneSigDB Published Gene Signatures
Study: PMID:19965622
Link: http://genesigdb.org/genesigdb/signaturedetail.jsp?signatureId=19965622-TableS1b
Set type: PubMedID
Association: gene-PubMedID associations by PubMedID of publication reporting gene signature
Measurement: association by data aggregation

Genes (91):
- ACAP2 (ArfGAP with coiled-coil, ankyrin repeat and PH domains 2)
- APBB2 (amyloid beta precursor protein binding family B member 2)
- APOD (apolipoprotein D)
- ASAP2 (ArfGAP with SH3 domain, ankyrin repeat and PH domain 2)
- C6orf62 (chromosome 6 open reading frame 62)
- CALD1 (caldesmon 1)
- CCNG2 (cyclin G2)
- CD164 (CD164 molecule)
- CDC50A (cell division cycle 50 P4-ATPase accessory subunit A)
- CDH5 (cadherin 5)
- CEP57 (centrosomal protein 57)
- CHMP1B (charged multivesicular body protein 1B)
- DARS1 (aspartyl-tRNA synthetase 1)
- EFCAB14 (EF-hand calcium binding domain 14)
- EIF3M (eukaryotic translation initiation factor 3 subunit M)
- FEM1B (fem-1 homolog B)
- FGFR1 (fibroblast growth factor receptor 1)
- FKBP1A (FKBP prolyl isomerase 1A)
- GCC2 (GRIP and coiled-coil domain containing 2)
- GMCL1 (germ cell-less 1, spermatogenesis associated)
- GNS (glucosamine (N-acetyl)-6-sulfatase)
- HLA-C (major histocompatibility complex, class I, C)
- IDS (iduronate 2-sulfatase)
- KLHL7 (kelch like family member 7)
- LIMCH1 (LIM and calponin homology domains 1)
- LYPLA1 (lysophospholipase 1)
- MAP1S (microtubule associated protein 1S)
- MBIP (MAP3K12 binding inhibitory protein 1)
- MBNL1 (muscleblind like splicing regulator 1)
- MEF2A (myocyte enhancer factor 2A)
- NDFIP1 (Nedd4 family interacting protein 1)
- NID1 (nidogen 1)
- NIPSNAP2 (nipsnap homolog 2)
- PAIP1 (poly(A) binding protein interacting protein 1)
- PAPOLA (poly(A) polymerase alpha)
- PECAM1 (platelet and endothelial cell adhesion molecule 1)
- PIK3C2A (phosphatidylinositol-4-phosphate 3-kinase catalytic subunit type 2 alpha)
- PKN2 (protein kinase N2)
- PLD1 (phospholipase D1)
- PPM1B (protein phosphatase, Mg2+/Mn2+ dependent 1B)
- PPP1R2 (protein phosphatase 1 regulatory inhibitor subunit 2)
- PRELID3B (PRELI domain containing 3B)
- PRKD3 (protein kinase D3)
- PROSER1 (proline and serine rich 1)
- PUM2 (pumilio RNA binding family member 2)
- QKI (QKI, KH domain containing RNA binding)
- RAB7A (RAB7A, member RAS oncogene family)
- RAD21 (RAD21 cohesin complex component)
- RANBP9 (RAN binding protein 9)
- RAP1A (RAP1A, member of RAS oncogene family)
- RASA1 (RAS p21 protein activator 1)
- RBM12 (RNA binding motif protein 12)
- REST (RE1 silencing transcription factor)
- RHEB (Ras homolog, mTORC1 binding)
- RHOBTB1 (Rho related BTB domain containing 1)
- SCARB2 (scavenger receptor class B member 2)
- SCP2 (sterol carrier protein 2)
- SEC24D (SEC24 homolog D, COPII component)
- SEPTIN10 (septin 10)
- SERBP1 (SERPINE1 mRNA binding protein 1)
- SH3BGRL (SH3 domain binding glutamate rich protein like)
- SHC1 (SHC adaptor protein 1)
- SLC25A24 (solute carrier family 25 member 24)
- SMAD4 (SMAD family member 4)
- SMC3 (structural maintenance of chromosomes 3)
- SNAP23 (synaptosome associated protein 23)
- SNRK (SNF related kinase)
- SOS2 (SOS Ras/Rho guanine nucleotide exchange factor 2)
- SOX4 (SRY-box transcription factor 4)
- SP2 (Sp2 transcription factor)
- SPTSSA (serine palmitoyltransferase small subunit A)
- STAU1 (staufen double-stranded RNA binding protein 1)
- STXBP3 (syntaxin binding protein 3)
- SUN1 (Sad1 and UNC84 domain containing 1)
- SYDE1 (synapse defective Rho GTPase activating protein 1)
- TANK (TRAF family member associated NFKB activator)
- TIA1 (TIA1 cytotoxic granule associated RNA binding protein)
- TMED7 (transmembrane p24 trafficking protein 7)
- TMEFF1 (transmembrane protein with EGF like and two follistatin like domains 1)
- TRAK1 (trafficking kinesin protein 1)
- TWF1 (twinfilin actin binding protein 1)
- UBE2E3 (ubiquitin conjugating enzyme E2 E3)
- UBE2G1 (ubiquitin conjugating enzyme E2 G1)
- UBE2K (ubiquitin conjugating enzyme E2 K)
- UFL1 (UFM1 specific ligase 1)
- WWTR1 (WW domain containing transcription regulator 1)
- YES1 (YES proto-oncogene 1, Src family tyrosine kinase)
- YTHDF2 (YTH N6-methyladenosine RNA binding protein F2)
- ZBED4 (zinc finger BED-type containing 4)
- ZFAND5 (zinc finger AN1-type containing 5)
- ZMYND11 (zinc finger MYND-type containing 11)
